Muscle/tendon sprain
Homo sapiens, Enrichr library PheWeb 2019

Set type: genes mapped to variants associated with a trait
Resource: http://pheweb.sph.umich.edu/

Genes (16):
ROBO2 OR1I1 NEGR1 PRKCQ AL445989.1 AJAP1 CLU FBN2 SORCS1 WT1 INSYN1 AEBP2 SNTG2 TBL1X RP11-65D24.2 COL12A1
